GO term: glucose sensor activity
Species: Aspergillus nidulans FGSC A4
Database: Gene Ontology annotations
Description: Binding to and responding, e.g. by conformational change, to changes in the cellular level of glucose.
Identifier: GO:0141089
Synonyms: glucose sensing activity
Parent terms: is a molecular sensor activity
Aspect: molecular function
Evidence codes: IBA biological aspect of ancestor

Genes annotated directly (1):
- ANIA_11038 (uncharacterized protein): enables, IBA
